increased uracil import
Schizosaccharomyces pombe, PomBase single-locus phenotype annotations

A cellular process phenotype observed in the vegetative growth phase of the life cycle in which the import of uracil into the cell occurs to a greater extent than normal.

Identifier: FYPO:0005172
Synonyms: increased uracil import across plasma membrane; increased uracil import during vegetative growth; increased uracil import into cell; increased uracil uptake
Parent terms: is a abnormal uracil import

Genes whose perturbation gives this phenotype (2):
- pub1 (HECT-type ubiquitin-protein ligase E3 Pub1): pub1delta (deletion, Substance quantification) PMID:26536126
- ura4 (orotidine 5'-phosphate decarboxylase Ura4): ura4delta (deletion, Substance quantification) PMID:26536126
